TG(20:5(5Z,8Z,11Z,14Z,17Z)/24:1(15Z)/o-18:0)
Homo sapiens, Harmonizome dataset HMDB Metabolites of Enzymes

Link: http://www.hmdb.ca/metabolites/HMDB55744
Set type: metabolite
Association: protein-metabolite associations by manual literature curation
Measurement: association by literature curation

Genes (34):
- CD36 (CD36 molecule (CD36 blood group))
- CEL (carboxyl ester lipase)
- DGAT1 (diacylglycerol O-acyltransferase 1)
- SLC27A1 (solute carrier family 27 member 1)
- PNLIPRP1 (pancreatic lipase related protein 1)
- MTTP (microsomal triglyceride transfer protein)
- APOA4 (apolipoprotein A4)
- MOGAT3 (monoacylglycerol O-acyltransferase 3)
- CPT1B (carnitine palmitoyltransferase 1B)
- APOB (apolipoprotein B)
- CPT1A (carnitine palmitoyltransferase 1A)
- PNPLA3 (patatin like domain 3, 1-acylglycerol-3-phosphate O-acyltransferase)
- APOA1 (apolipoprotein A1)
- PLB1 (phospholipase B1)
- APOE (apolipoprotein E)
- CES1 (carboxylesterase 1)
- PNLIPRP2 (pancreatic lipase related protein 2 (gene/pseudogene))
- LIPC (lipase C, hepatic type)
- LPL (lipoprotein lipase)
- APOA5 (apolipoprotein A5)
- PNPLA4 (patatin like domain 4, phospholipase and triacylglycerol lipase)
- P4HB (prolyl 4-hydroxylase subunit beta)
- MGLL (monoglyceride lipase)
- LIPF (lipase F, gastric type)
- CETP (cholesteryl ester transfer protein)
- MOGAT1 (monoacylglycerol O-acyltransferase 1)
- MOGAT2 (monoacylglycerol O-acyltransferase 2)
- CPT2 (carnitine palmitoyltransferase 2)
- LIPG (lipase G, endothelial type)
- APOC3 (apolipoprotein C3)
- PNLIP (pancreatic lipase)
- LIPA (lipase A, lysosomal acid type)
- LIPE (lipase E, hormone sensitive type)
- DGAT2 (diacylglycerol O-acyltransferase 2)
